# uterus serosa

Organism: Mus musculus
Source: Alliance of Genome Resources curated wild-type expression
Aspect: anatomical structure

Genes expressed here (1):
- Thbd (thrombomodulin): (TS28, immunohistochemistry) PMID:28306049

Identifier: EMAPA:37792
Parent terms: part of uterus
